Irinotecan Metabolism Pathway
Homo sapiens, SMPDB, Enrichment Map gene sets

Identifier: SMP0000600

Genes (24):
ABCB1, ABCC1, ABCC2, ABCG2, BCHE, CES1, CES2, CYP3A4, CYP3A5, DNAJB11, ERP29, HSP90B1, HSPA5, HYOU1, PDIA2, PDIA4, PDIA6, PPIB, SDF2L1, SLCO1B1, TOP1, UGT1A1, UGT1A10, UGT1A9
